Wesselsbron virus full_polyprotein 1..3405
Homo sapiens, Enrichr library Virus-Host PPI P-HIPSTer 2020

Set type: human proteins that interact, or are predicted to interact, with a virus or viral protein
Resource: http://phipster.org/

Genes (103):
AIP, AIPL1, AMBP, APLP2, APP, ARF6, ARRB2, ATM, ATN1, B2M, BAG3, BIRC2, BIRC3, BRCA1, CALR, CD101, CD244, CD4, CD8A, CD8B, CDK2, COL28A1, COL6A3, COL7A1, COQ7,
CREBBP, CRK, CSNK1E, CSNK2A1, CTLA4, CTNNB1, CUL1, CUL3, EP300, EPPIN, ESR1, EZR, FKBPL, FN1, GRB2, GRK2, HAPLN1, HSP90AA1, HSP90AB1, HSPA4, HSPA5, HSPA8, IGSF3, IGSF6, IGSF8,
IGSF9, ITGA4, LILRB1, LYN, MSN, NCK1, NPM1, PAPLN, PFAS, PIN1, PLEC, PPP5C, PSME2, PSME3, RAD23B, RPL13, SFN, SIRPA, SPINT1, SPINT2, SPINT3, SPINT4, SPTAN1, SQSTM1, SRPK2,
STAT1, STAT3, SUMO2, TARS1, TERF1, TERF2, TFPI, TFPI2, TNFRSF1A, TP53, TRGV3, TRIM28, UBC, UBD, VCAM1, VHL, VPREB3, VSTM2B, WFDC8, WFIKKN1, WFIKKN2, XIAP, YWHAB, YWHAE, YWHAG,
YWHAH, YWHAQ, YWHAZ
